Organism: Homo sapiens
Source: Harmonizome dataset GeneRIF Biological Term Annotations
Set type: biological term
Association: gene-biological term associations from literature-supported statements describing functions of genes
Measurement: association by literature curation

Genes (99):
LAMTOR5 GAMT TMX2 NUMA1 DYX8 FLNA TP53 TECTA LIPH CHRNA4 MEFV EIF4EBP3 CXCL12 EYA1 RB1 TRG GRAP2 TRB SEC14L3 APMAP CHRNA5 CCR5 ZNF804A UHRF1 IFNB1
PIN4 SLC22A2 SLC6A3 BCL2L11 ROBO1 RIGI ITGB6 DOCK4 LAMB3 CP ADARB1 RPGR DRD1 MDM2 PEG10 DIO2 SLC7A5 HTT ZNF385D ESR1 RCBTB1 SMN1 DMD IL33 MIR34A
GHRLOS MDM4 CMIP ITGA2B CYCS CD46 KLK4 OLFML3 SYT10 PAX6 ERG28 CSNK2B DCDC2 MVP IQCB1 DUX4 NEWENTRY KIAA0319 USB1 C9orf72 MYDGF TTR ANKRD17 F3 NCOR1
BCKDK ARX FAM174C RNPS1 UGT1A1 DNAAF4 ADRA2A CHSY3 LRTOMT CXCR4 TDP2 LIMS3 CYS1 MUC1 BCAR4 MYEOV CYP19A1 MIR122 HLA-A IFRD1 KRIT1 ETV6 PATL1 MEN1

Gene list: reading
reading is the complex cognitive process of decoding symbols in order to construct or derive meaning (Experimental Factor Ontology, EFO_0005229)
